Gene set: pyridoxal phosphate binding
Species: Homo sapiens
Database: Harmonizome dataset GO Molecular Function Annotations 2023
Description: Interacting selectively and non-covalently with pyridoxal 5' phosphate, 3-hydroxy-5-(hydroxymethyl)-2-methyl4-pyridine carboxaldehyde 5' phosphate, the biologically active form of vitamin B6. (Gene Ontology, GO_0030170)
Link: http://amigo.geneontology.org/amigo/term/GO:0030170
Set type: molecular function
Association: gene-molecular function associations from curated gene annotations
Measurement: association by literature curation

Genes (21):
PYGL, SRR, ABAT, CTH, GLDC, PDXK, THNSL2, SDS, OAT, SHMT2, PYGB, AGXT, ACCS, SHMT1, PNPO, CBS, PYGM, ALB, CISD1, PSAT1, PLPBP
